MAP3K10 IDG kinase ARCHS4 coexpression
Homo sapiens, Enrichr library ARCHS4 IDG Coexp

Set type: genes whose expression correlates most with the named gene across public RNA-seq samples
Resource: http://amp.pharm.mssm.edu/archs4

Genes (299):
SEPTIN3, THRA, EVI5L, ANKRD24, PRKCZ, NDRG2, SNCB, NAPB, GPR37L1, CDH22, ADGRB1, KIFC2, FAM168A, MTURN, GIT1, MAPT, LGI3, CLSTN1, PACSIN1, RIMS4, VAMP2, SEPTIN5, CASKIN1, SV2B, CTIF,
FAM219A, ADGRB2, RASGRF1, PRKAR1B, CPLX1, RPH3A, SCN2B, PDZD4, TLE5, TOM1L2, B3GAT1, DLGAP1, RNF187, BTBD2, SLC6A17, KCNC1, SYT1, CAMTA2, PPP2R5B, FAIM2, APBB1, SH3GL2, ARHGEF4, DUSP8, NCS1,
ADORA1, TNPO2, PACS2, SPTBN2, GALNT17, SLC17A7, SPTBN4, PAQR6, GSK3A, TPPP, NPTX1, DIRAS2, MEGF8, PPP3R1, NRXN2, RNF208, NACC2, PSD, IQSEC3, PPP2R2C, RUNDC3A, SGSM2, PIANP, FBXO2, YWHAG,
CHRM1, RAB6B, WBP2, SEPTIN4, TOLLIP, SLC12A5, GDI1, CARNS1, GAS7, SEPTIN8, CLIP3, TMEM151A, UNC13A, DIRAS1, KIF3C, PTGDS, KIF5A, PRRT1, AGAP2, GRIN2C, ABHD8, KCNA2, CHD5, SYN1, OLFM1,
SYN2, PPP1R9B, RAPGEF4, PPFIA4, NPTXR, USF2, PLEKHB1, RUSC2, PDXP, CBX7, GRIN1, ARNT2, SLC8A2, PITPNM3, ATP6V0E2, DVL1, CAMK2A, ACAP3, LRRC4B, MAPK8IP1, ATP1A3, KIF1A, MCF2L, NRGN, KCNH3,
CALY, YWHAH, RAB3A, IDS, JPH4, ADGRL1, TAOK2, LMTK1, RIMS3, KCNJ4, SPRYD3, IQSEC2, KIAA0513, PALM, CDK5R2, CAMKK1, CLIP2, LRTM2, NGEF, PCDHGC5, STMN3, NXPH3, CAMKK2, MAG, CACNG3,
SHANK1, DDN, SYP, PPP1R12C, ARHGDIG, TMEM151B, CAMK2B, MAPK8IP2, CHN1, PRRT2, KCNQ2, ATP2B3, PKD1, CLSTN3, NYAP1, ASPNAT, KLC2, CIC, AC255361.1, GGT7, PLEKHM2, PI4KA, KNDC1, SMIM10L2A, AJM1,
NSMF, DCTN1, ADAM11, PIP4K2B, SLC22A17, ATP13A2, CPLX2, KCNT1, ATP1B2, DGKZ, RP5-1187M17.10, GPRC5B, BRSK2, PCSK1N, KCNS1, IGSF8, DNAJB2, STX1A, ARHGEF25, CNTNAP1, CABP1, PHF24, APLP1, HCN2, RHBDL1,
SPTAN1, TNK2, MT3, SNAP25, NDRG4, ADCY1, SULT4A1, CADM4, FAM131B, B4GALNT4, ATP2B2, ASPHD1, BSN, CHST1, LRP3, SCAF1, MAPK11, SYNGR1, PPFIA3, AGAP3, DLG4, DAB2IP, HPCAL4, HPCA, ENHO,
BCL2L2, ITPKA, GABBR1, ITPK1, MGAT5B, SLC25A23, FAM163B, SRCIN1, AIFM3, DNAJC6, ATXN7L3, TEF, TUBB4A, GNAO1, VSNL1, STXBP1, CCK, PNMA3, CALM3, CEP170B, SH3GLB2, NCDN, UNC5A, SBF1, RAP1GAP,
LMTK3, SCAMP5, CRTC1, KCNC3, AK5, DLGAP3, DNM1, GABRD, SCN1B, MAPRE3, FBXL19, LYNX1, SNPH, TTBK1, SOHLH1, RAB11FIP4, EEF1A2, CEND1, MINK1, STX1B, GPR162, KCNJ9, TMEM59L, ABR, SLC6A7,
HAPLN4, GOLGA7B, PIP5K1C, MAP1A, ABCA2, FBXO41, CADM3, JPH3, IQSEC1, ZC3H7B, CERS1, PNMA8B, CA11, MPPED1, RBFOX1, ATP1A2, SNAP91, SV2A, PHYHIP, VXN, MAPK8IP3, SLC25A22, ATN1, MTSS2
